Relations of Homo sapiens GPR137 in MSigDB transcription factor motif sets, through Pathway Commons

GPR137 has its expression controlled by ATP12A; ELK1; MAF; MEIS1; NRF1; PAX4; RFX1; SP1; YY1.